# intracellular sodium ion homeostasis

Organism: Nakaseomyces glabratus CBS 138
Source: Gene Ontology annotations
Aspect: biological process
Evidence codes: IDA direct assay

A homeostatic process involved in the maintenance of a steady state level of sodium ions within a cell.

Genes annotated directly (1):
- ENA1: acts upstream of or within, IDA PMID:20942808

Identifier: GO:0006883
Synonyms: cellular sodium ion homeostasis
Parent terms: is a intracellular monoatomic cation homeostasis; is a sodium ion homeostasis
